Organism: Homo sapiens
Source: GenCC gene-disease validity submissions

Genes (4):
- PAX3 (paired box 3): definitive (autosomal dominant, ClinGen) PMID:7897628 PMID:15729346; strong (autosomal dominant, PanelApp Australia) PMID:20301703 PMID:30854529; strong (semidominant, PanelApp Australia) PMID:7726174 PMID:20301703
- KITLG (KIT ligand): strong (autosomal dominant, PanelApp Australia) PMID:19375057 PMID:21368769
- MITF (melanocyte inducing transcription factor): moderate (autosomal recessive, Ambry Genetics)
- SNAI2 (snail family transcriptional repressor 2): limited (autosomal recessive, ClinGen) PMID:12444107; strong (autosomal recessive, G2P) PMID:12444107

Disease: Waardenburg syndrome
Identifier: MONDO:0018094
